neuroblast NB7-4
Drosophila melanogaster, Alliance of Genome Resources curated wild-type expression

Neuroblast that generates several glia during the embryonic stage, including channel, subperineurial and cell body glia, as well as interneurons (Schmid et al., 1999; Beckervordersandforth et al., 2008). In the embryo, one of these cells can be found in each hemisegment from S1-A8 (Birkholz et al., 2013; Urbach et al., 2016). In the larva, it resumes proliferation in segments S3 to A1 (Lacin and Truman, 2016). The neurons that develop from this neuroblast after larval hatching form postembryonic lineage 23, which has its cell bodies located laterally, just ventral to the neuropil (Birkholz et al., 2015; Lacin and Truman, 2016).

Identifier: FBbt:00001381
Synonyms: lineage 23 neuroblast; lineage NB7-4 neuroblast; NB 23; neuroblast 23; neuroblast NB7-4
Parent terms: is a stage 1 neuroblast; is a neuroglioblast; is a segmentally-repeated neuroblast

Genes expressed here (13):
- jumu (jumeau): (embryonic stage 9, immunohistochemistry) PMID:10887088
- D (Dichaete): (larval stage, immunohistochemistry) PMID:26975248; (embryonic stage, immunohistochemistry) PMID:26975248; 1 more
- unc-4 (unc-4): (larval stage, immunohistochemistry) PMID:26975248; (embryonic stage, immunohistochemistry) PMID:26975248
- klu (klumpfuss): (embryonic stage 11, immunohistochemistry) PMID:9192868; (embryonic stage 10, immunohistochemistry) PMID:9192868
- ac (achaete): (embryonic stage 8, protein expression) PMID:1295739; (embryonic stage 9, RNA in situ) PMID:11071757; 1 more
- mid (midline): (embryonic stage 11, immunohistochemistry) PMID:19088087; (embryonic stage 10, immunohistochemistry) PMID:19088087
- cas (castor): (embryonic stage, RNA in situ) PMID:1339340; (embryonic stage 10, in situ reporter) PMID:1339340; 2 more
- Dr (Drop): (embryonic stage, immunohistochemistry) PMID:26975248; (larval stage, immunohistochemistry) PMID:26975248; 3 more
- unpg (unplugged): (embryonic stage 11, in situ reporter) PMID:1295739
- acj6 (abnormal chemosensory jump 6): (larval stage, immunohistochemistry) PMID:26975248; (embryonic stage, immunohistochemistry) PMID:26975248
- en (engrailed): (larval stage, immunohistochemistry) PMID:26975248; (embryonic stage 9, protein expression) PMID:1295739; 5 more
- stg (string): (embryonic stage 9, in situ reporter) PMID:10101114
- svp (seven up): (embryonic stage 9, in situ reporter) PMID:1295739; (embryonic stage 10, in situ reporter) PMID:1295739; 1 more
